Disease: FNAITP
Species: Homo sapiens
Database: DisGeNET, all sources
UMLS: C3854603
Class: Disease or Syndrome

Score 0.3 or more (6):
- ITGB3 (integrin subunit beta 3)
- GP1BA (glycoprotein Ib platelet subunit alpha)
- ITGA2B (integrin subunit alpha 2b)
- CD109 (CD109 molecule)
- GP1BB (glycoprotein Ib platelet subunit beta)
- ITGA2 (integrin subunit alpha 2)

Score below 0.1, mostly text-mined (6):
- HLA-DRB3 (major histocompatibility complex, class II, DR beta 3)
- AKT1 (AKT serine/threonine kinase 1)
- CD36 (CD36 molecule (CD36 blood group))
- HLA-A (major histocompatibility complex, class I, A)
- HLA-DRB4 (major histocompatibility complex, class II, DR beta 4)
- MMRN1 (multimerin 1)
